Disease: ACTN2-related cardiac and skeletal myopathy
Species: Homo sapiens
Database: GenCC gene-disease validity submissions
Identifier: MONDO:0700349

Genes (1):
- ACTN2 (actinin alpha 2): definitive (autosomal dominant, ClinGen) PMID:1339456 PMID:14567970; strong (autosomal dominant, PanelApp Australia) PMID:27287556 PMID:34802252
